Organism: Bos taurus
Source: Gene Ontology annotations
Aspect: biological process
Evidence codes: IBA biological aspect of ancestor; IEA electronic annotation; ISS sequence or structural similarity

Genes annotated directly (7):
- C1QBP (complement C1q binding protein): involved in, ISS; IEA
- HELB (DNA helicase B): involved in, IBA; IEA
- CSNK2A1 (casein kinase 2 alpha 1): involved in, ISS
- PLK1 (polo like kinase 1): involved in, ISS; IEA
- CGAS (cyclic GMP-AMP synthase): involved in, ISS; IBA; IEA
- PARPBP (PARP1 binding protein): involved in, IEA; ISS; IBA
- SHLD1 (shieldin complex subunit 1): involved in, IBA

Genes annotated directly: involved in, IEA (13):
- FIRRM (FIGNL1 interacting regulator of recombination and mitosis)
- MAD2L2 (mitotic arrest deficient 2 like 2)
- FBH1 (F-box DNA helicase 1)
- RIF1 (replication timing regulatory factor 1)
- ABL1 (ABL proto-oncogene 1, non-receptor tyrosine kinase)
- MAGEF1 (MAGE family member F1)
- FIGNL1 (fidgetin like 1)
- KAT5 (lysine acetyltransferase 5)
- RADX (RPA1 related single stranded DNA binding protein, X-linked)
- POLQ (DNA polymerase theta)
- KLHL15 (kelch like family member 15)
- UBQLN4 (ubiquilin 4)
- TP53BP1 (tumor protein p53 binding protein 1)

GO term: negative regulation of double-strand break repair via homologous recombination
Any process that stops, prevents, or reduces the frequency, rate or extent of double-strand break repair via homologous recombination.
Identifier: GO:2000042
Synonyms: negative regulation of HDR; negative regulation of homologous recombinational repair; negative regulation of homology-directed repair; negative regulation of HRR; negative regulation of Rad51-dependent recombinational repair; negative regulation of Rhp51-dependent recombinational repair
Parent terms: is a regulation of double-strand break repair via homologous recombination; is a negative regulation of DNA recombination; is a negative regulation of double-strand break repair
Regulates: negatively regulates double-strand break repair via homologous recombination
